# kinesin complex

Organism: Xenopus laevis
Source: Gene Ontology annotations
Aspect: cellular component
Evidence codes: IEA electronic annotation

Any complex that includes a dimer of molecules from the kinesin superfamily, a group of related proteins that contain an extended region of predicted alpha-helical coiled coil in the main chain that likely produces dimerization. The native complexes of several kinesin family members have also been shown to contain additional peptides, often designated light chains as all of the noncatalytic subunits that are currently known are smaller than the chain that contains the motor unit. Kinesin complexes generally possess a force-generating enzymatic activity, or motor, which converts the free energy of the gamma phosphate bond of ATP into mechanical work.

Genes annotated directly: part of, IEA (10):
kif3c.L, klc1.L, klc1.S, kif3b.S, klc4.S, klc4.L, kif3b.L, kif3c.S, kifap3.L, kifap3.S

Further genes annotated to more specific terms (3):
borcs5.L, kif3a.L, kif3a.S

Identifier: GO:0005871
Parent terms: is a microtubule associated complex
Child terms with annotated genes: plus-end kinesin complex (1); kinesin II complex (2)
